Set: CDC48
Species: Saccharomyces cerevisiae
Database: YeastEnrichr library PPI Hubs BioGRID 2018
Set type: interaction partners of the named gene

Genes (149):
- SEC23 (GTPase-activating protein SEC23)
- UBX6 (Ubx6p)
- SSM4 (E3 ubiquitin-protein ligase SSM4)
- RPS17B (40S ribosomal protein eS17 RPS17B)
- DOA1 (Doa1p)
- TUP1 (chromatin-silencing transcriptional regulator TUP1)
- VID24 (glucose-induced degradation complex subunit VID24)
- AIM4 (Aim4p)
- BNI1 (formin BNI1)
- YTA7 (chromatin segregase YTA7)
- IRC20 (E3 ubiquitin-protein ligase IRC20)
- RAI1 (decapping nuclease)
- UBP2 (ubiquitin-specific protease UBP2)
- MET30 (ubiquitin-binding SDF ubiquitin ligase complex subunit MET30)
- PRE1 (proteasome core particle subunit beta 4)
- SSB1 (Hsp70 family ATPase SSB1)
- RPN10 (proteasome regulatory particle base subunit RPN10)
- RQC2 (Rqc2p)
- UBX2 (Ubx2p)
- CDC48 (AAA family ATPase CDC48)
- SPT7 (SAGA histone acetyltransferase complex subunit SPT7)
- UBC
- MMS22 (Mms22p)
- HRD1 (E3 ubiquitin-protein ligase HRD1)
- DHH1 (DExD/H-box ATP-dependent RNA helicase DHH1)
- NPR1 (serine/threonine protein kinase NPR1)
- URB1 (Urb1p)
- NUT2 (mediator complex subunit NUT2)
- UFD2 (ubiquitin-ubiquitin ligase UFD2)
- ADA2 (chromatin-binding transcription regulator ADA2)
- UBP3 (mRNA-binding ubiquitin-specific protease UBP3)
- SAM50 (SAM complex subunit SAM50)
- SHP1 (protein phosphatase regulator SHP1)
- RGL1 (Rgl1p)
- DFM1 (Dfm1p)
- ATG2 (Atg2p)
- PTK2 (protein kinase PTK2)
- GCN4 (amino acid starvation-responsive transcription factor GCN4)
- VPS34 (phosphatidylinositol 3-kinase VPS34)
- TEM1 (Ras family GTPase TEM1)
- MRPS28 (mitochondrial 37S ribosomal protein uS15m MRPS28)
- PMT1 (dolichyl-phosphate-mannose-protein mannosyltransferase PMT1)
- ATG18 (phosphoinositide binding protein ATG18)
- YGL108C (uncharacterized protein)
- VPS15 (ubiquitin-binding serine/threonine protein kinase VPS15)
- SPT23 (Spt23p)
- SSE2 (adenyl-nucleotide exchange factor SSE2)
- RAD52 (recombinase RAD52)
- VPS30 (beclin 1)
- ARP5 (actin-related protein ARP5)
- OTU1 (ubiquitin-specific protease OTU1)
- CDC5 (polo kinase CDC5)
- RVB2 (RuvB family ATP-dependent DNA helicase reptin)
- MCA1 (Ca(2+)-dependent cysteine protease MCA1)
- UBX4 (Ubx4p)
- PAC10 (tubulin-binding prefolding complex subunit PAC10)
- SBP1 (Sbp1p)
- GCN5 (histone acetyltransferase GCN5)
- YOS9 (Yos9p)
- RVB1 (RuvB family ATP-dependent DNA helicase pontin)
- TMA108 (Tma108p)
- ATG23 (Atg23p)
- UBX3 (clathrin-mediated endocytosis regulator UBX3)
- URN1 (Urn1p)
- RAD23 (Rad23p)
- UBP12 (putative ubiquitin-specific protease UBP12)
- NAB2 (mRNA-binding protein NAB2)
- MMM1 (ERMES complex subunit MMM1)
- ATG27 (Atg27p)
- FAR1 (cyclin-dependent protein serine/threonine kinase inhibiting protein FAR1)
- ATG13 (serine/threonine protein kinase regulatory subunit ATG13)
- SSA1 (Hsp70 family ATPase SSA1)
- CDC14 (phosphoprotein phosphatase CDC14)
- UBX7 (Ubx7p)
- VID30 (glucose-induced degradation complex subunit VID30)
- BRE5 (Bre5p)
- CDC53 (cullin CDC53)
- NPL4 (nuclear protein localization protein 4)
- UBP10 (ubiquitin-specific protease UBP10)
- ATG8 (ubiquitin-like protein ATG8)
- EAP1 (Eap1p)
- RPT5 (proteasome regulatory particle base subunit RPT5)
- MET4 (Met4p)
- TOM1 (E3 ubiquitin-protein ligase TOM1)
- PMT2 (dolichyl-phosphate-mannose-protein mannosyltransferase PMT2)
- UFE1 (Ufe1p)
- CSE4 (centromeric DNA-binding histone H3-like protein CSE4)
- RPL17B (60S ribosomal protein uL22 RPL17B)
- DSN1 (MIND complex subunit DSN1)
- SRB5 (Srb5p)
- HDA2 (Hda2p)
- UBI4 (ubiquitin)
- SUP35 (translation termination factor GTPase eRF3)
- ATG29 (Atg29p)
- CLN2 (cyclin CLN2)
- DER1 (derlin)
- HHT2 (histone H3)
- GIS2 (mRNA-binding translational activator GIS2)
- RPL16A (60S ribosomal protein uL13 RPL16A)
- RPN11 (proteasome regulatory particle lid subunit RPN11)
- KRS1 (lysine--tRNA ligase KRS1)
- HMG2 (hydroxymethylglutaryl-CoA reductase (NADPH) HMG2)
- USA1 (Usa1p)
- SSA2 (Hsp70 family chaperone SSA2)
- PTM1 (Ptm1p)
- PSG1 (Psg1p)
- TMA46 (translation machinery-associated protein TMA46)
- ECM29 (Ecm29p)
- INO80 (chromatin-remodeling ATPase INO80)
- RPN5 (proteasome regulatory particle lid subunit RPN5)
- ATG1 (serine/threonine protein kinase ATG1)
- SEC13 (GTPase-activating protein SEC13)
- NNT1 (S-adenosylmethionine-dependent methyltransferase)
- TIF4631 (translation initiation factor eIF4G)
- UFD1 (polyubiquitin-binding protein UFD1)
- GID7 (glucose-induced degradation complex subunit GID7)
- RPO21 (DNA-directed RNA polymerase II core subunit RPO21)
- RPT1 (proteasome regulatory particle base subunit RPT1)
- SSB2 (Hsp70 family ATPase SSB2)
- ATG31 (Atg31p)
- UBX5 (DNA protein crosslink repair co-factor UBX5)
- FBP1 (fructose 1,6-bisphosphate 1-phosphatase)
- LSM1 (Lsm1p)
- RQC1 (Rqc1p)
- VMS1 (Vms1p)
- FZO1 (mitofusin)
- BUL2 (ubiquitin-ubiquitin ligase BUL2)
- MED4 (Med4p)
- HRD3 (ubiquitin ligase complex subunit HRD3)
- COG6 (Golgi transport complex subunit COG6)
- CUZ1 (Cuz1p)
- HSP82 (Hsp90 family chaperone HSP82)
- WSS1 (metalloendopeptidase WSS1)
- RPL8B (60S ribosomal protein eL8 RPL8B)
- SUS1 (Sus1p)
- RPL18B (60S ribosomal protein eL18 RPL18B)
- SEC24 (COPII subunit SEC24)
- REG1 (protein phosphatase regulator REG1)
- DCP2 (decapping enzyme complex catalytic subunit)
- DAD2 (Dad2p)
- RSP5 (NEDD4 family E3 ubiquitin-protein ligase)
- ATG9 (autophagy protein ATG9)
- BFR1 (Bfr1p)
- ATG14 (Atg14p)
- SMT3 (SUMO family protein SMT3)
- MDM34 (ERMES complex subunit MDM34)
- EST1 (Est1p)
- HIF1 (Hif1p)
- STE6 (ATP-binding cassette a-factor transporter STE6)
